Organism: Homo sapiens
Source: Enrichr library GeDiPNet 2023
Set type: genes associated with a disease
Resource: http://gedipnet.bicnirrh.res.in/

Genes (19):
ADGRG6, CACNA1E, DNM2, DPM2, ERGIC1, FKRP, FKTN, GLDN, LARGE1, MYH2, NALCN, PIEZO2, POMT1, POMT2, RYR1, TBX4, TSEN54, VRK1, ZBTB42

Gene list: Congenital Contracture
